# cell adhesion

Organism: Macaca mulatta
Source: Gene Ontology annotations
Aspect: biological process
Further genes annotated only to more specific terms: 311
Evidence codes: IBA biological aspect of ancestor; IEA electronic annotation; ISS sequence or structural similarity

The attachment of a cell, either to another cell or to an underlying substrate such as the extracellular matrix, via cell adhesion molecules.

Genes annotated directly (4):
- ADGRE2 (adhesion G protein-coupled receptor E2): involved in, IEA; ISS
- ADGRG1 (adhesion G protein-coupled receptor G1): involved in, IEA; ISS
- IBSP (integrin binding sialoprotein): involved in, IEA; ISS
- SULF1 (sulfatase 1): involved in, ISS

Genes annotated directly: involved in, IEA (175):
A0A5F8A465, A0A5F8A6W3, A0A5F8APL3, ACAN, ACHE, ADAM17, ADAM9, ADGRE5, AMELX, ASTL, AZGP1, BCAN, CAPN15, CD2, CD34, CD4, CD9, CDH1, CDH10, CDH11, CDH12, CDH13, CDH15, CDH16, CDH17,
CDH18, CDH19, CDH2, CDH20, CDH22, CDH23, CDH24, CDH26, CDH3, CDH4, CDH5, CDH6, CDH7, CDH8, CDH9, CDHR5, CELSR2, CELSR3, CIROP, COL16A1, COMP, CTNNA1, CTNNA2, CTNNA3, CTNNAL1,
CTNNB1, CX3CL1, CX3CR1, CYP1B1, DAG1, DCHS1, DCHS2, DSC1, DSC2, DSC3, DSG1, DSG2, DSG3, DSG4, EFNB2, EPHB4, F11R, FARP2, FAT1, FAT2, FAT4, FERMT1, FREM2, GRHL2, HAPLN1,
HAPLN2, HAPLN3, HAPLN4, ICAM1, ICAM2, ICAM3, ICAM4, ICAM5, IGFBP7, ITGA1, ITGA10, ITGA11, ITGA2, ITGA2B, ITGA3, ITGA4, ITGA5, ITGA6, ITGA7, ITGA8, ITGA9, ITGAD, ITGAE, ITGAL, ITGAM,
ITGAV, ITGB1, ITGB2, ITGB4, ITGB5, ITGB7, ITGB8, ITGBL1, IZUMO1R, JAK2, JAM3, JUP, KITLG, LAMC1, LMLN, LOC114672614, LOC717486, LYVE1, MADCAM1, MAEA, MMRN1, MMRN2, MXRA8, NCAM1, NCAM2,
NCAN, NCBP3, NECTIN3, NECTIN4, NFASC, NLGN3, NLGN4X, NRCAM, PARVA, PARVB, PARVG, PCDH12, PCDH8, PCDHA10, PCDHA13, PCDHAC2, PCDHB12, PCDHB14, PCDHB16, PCDHGA11, PCDHGB5, PCDHGB6, PCDHGC3, PCDHGC5, PECAM1,
POSTN, PTPRK, PXDN, RAVER1, RPSA, SELE, SELL, SELP, SORBS3, STAB1, STAB2, SUSD5, THBS1, THBS2, THBS3, THBS4, THY1, TINAG, TLN1, TLN2, TM9SF4, TNFAIP6, VCAM1, VCAN, VWF

Genes annotated directly: involved in, IBA (36):
A0A5F8A6Q5 AAMP ADAM18 ADAM2 ALCAM AMBN ANXA9 CCN1 CCN2 CCN3 CCN4 CCN5 CCN6 CD33 CLDN11 CLDN3 CLDN6 DPT F7GYM2 FER FES GPNMB IGLON5 LOC719831 MCAM
PARD3 PARD3B PDPN PRKX SIGLEC10 SIGLEC16 SIGLEC5 SIGLEC6 SPON1 SPON2 SRC

Genes annotated directly: involved in, IBA; IEA (27):
- PCDHB5 (protocadherin beta 5)
- EMP2 (epithelial membrane protein 2)
- LOC699873 (protocadherin beta-17)
- BCAM (basal cell adhesion molecule)
- PCDH20 (protocadherin 20)
- PCDH17 (protocadherin 17)
- PCDHB2 (protocadherin beta 2)
- LOC699998 (protocadherin beta-6)
- PCDHB7 (protocadherin beta 7)
- PCDHB3 (protocadherin beta 3)
- PCDHB8 (protocadherin beta 8)
- F6T3S2
- CDHR1 (cadherin related family member 1)
- F6S8K5
- SPP1 (secreted phosphoprotein 1)
- NINJ1 (ninjurin 1)
- PCDH10 (protocadherin 10)
- PCDHB13 (protocadherin beta 13)
- A0A5F7ZGD0
- PCDHB4 (protocadherin beta 4)
- COL5A1 (collagen type V alpha 1 chain)
- PCDHB1 (protocadherin beta 1)
- PCDH18 (protocadherin 18)
- LOC701476 (protocadherin beta-15)
- LOC695935 (protocadherin Fat 3)
- LOC698874
- PCDH11X (protocadherin 11 X-linked)

Genes annotated directly: involved in, IEA; IBA (9):
- VCL (vinculin)
- PCDH1 (protocadherin 1)
- PCDH9 (protocadherin 9)
- PCDH7 (protocadherin 7)
- CDHR2 (cadherin related family member 2)
- NINJ2 (ninjurin 2)
- PCDH19 (protocadherin 19)
- PCDH15 (protocadherin related 15)
- CD44 (CD44 molecule)

Identifier: GO:0007155
Parent terms: is a cellular process
Child terms with annotated genes: cell-substrate adhesion (122); cell adhesion mediated by integrin (32); cell adhesion involved in heart morphogenesis (5); cell-cell adhesion (389)
